Transcription factor: TCF7L1 (transcription factor 7 like 1)
Species: Homo sapiens
Database: ChEA3 tissue library, lung
Content: genes co-expressed with the factor in samples of this tissue

Co-expressed genes (300):
FKRP, ARGFXP1, ZNF781, ZFR2, WDR31, MARCKSL1P2, S1PR3, GTF2IRD2, H4C1, SIAE, SHF, ARGFX, PTCH2, TSPAN10, TTI2, AC098614.2, RTCA, AMT, ZNF638, OR51E2, H3P4, ZNF3, AZU1, OSBPL10, CTC1,
DACT3, H2BC3, GNPTAB, DBP, H4C2, C5orf63, H4C11, E2F3P2, NPHP1, H4C9, CCL16, H3C12, RP11-229P13.2, VPS50, YEATS2, AC111200.2, XYLT2, ST8SIA1, H2AC12, PCDHGB8P, KCNMB4, MAPK9, ACSF2, ISCA1, ZNF835,
ZNF277, ATP5PD, BLTP3A, H2AC7, TMEM120B, H4C13, DPP9, ANKRD30B, MICA, KIAA0586, TUBD1, DDX25, CDC5L, LGR6, HES7, PLCD4, H3C13, NDRG3, TEDDM1, NGRN, EPHA3, U91328.2, ZSCAN5A, ZNF90P3, LNX2,
PGPEP1, NPAP1P3, KY, SEC22A, MAPK12, AC002314.4, LASP1NB, TMEM107, DAGLB, DDX19A, CCDC24, GRAMD4P5, H3C15, H3C14, HLCS, VENTX, PLEKHJ1, ZNF500, DAND5, SPAG7, MTMR9LP, SERAC1, GPR137C, ANKRD62, TMEM130,
H4C6, AKIP1, CTD-2369P2.10, OAZ3, RP1-62D2.4, SLC28A2, ICA1L, KLHL2, ACOXL, DEF8, PRMT7, OPRK1, BRIX1, ADGRD2, MIGA1, AP000721.4, RP11-570L14.1, DNAI4, DNAL1, INTS10, SKP2, RP11-231P20.6, ATG16L2, SLC5A5, H3C3,
GPR4, SPIB, CHAF1B, KIN, UAP1L1, H2AC4, SAPCD2P2, NDUFS7, MATCAP2, H2BC11, TAF1D, D2HGDH, NUGGC, HINT3, H4C14, EFCAB12, H2BC10, AC019109.1, MAPKBP1, HEMK1, SATB2, GGA1, MROH8, GCM1, POMZP3,
SCAND3, LILRA5, AC008686.1, MRPS17P1, ZNF284, C20orf144, IL1RAPL1, AC004386.4, SGSM2, ZNF623, CELF5, SLC24A4, ADRB1, H2AC15, ANKRD13D, H2BC2P, CABYRP1, GREB1, C3orf70, SLC1A6, YIPF4, RP11-358N4.3, RP11-91A18.1, REXO1L11P, TOR3A,
FAM197Y4, DUSP21, RIMBP3B, RP11-408E1.1, H2BC27P, SUMO2P17, H2AC16, VTI1A, RPS3AP46, PRKACG, RP11-628J14.1, ZAR1L, ZGLP1, PTCH1, RP11-350G24.2, PCDHGB6, H2AC8, ZSWIM1, NDUFB1, ELOA3BP, RP11-333E13.4, H4C4, RP13-198D9.4, NEK4, MS4A2,
PPIAL4G, ZNF66, BLCAP, CELF4, H2BC17, RP11-629P16.1, MAP3K11, ADPRHL1, FAM76A, ETV3, EBLN1, SCAMP4, MAGED4, RND2, CPEB1, TMEM41A, SULT1C2, ZNF556, ODAPH, BOLA2P2, SLC25A48, RP11-285M22.2, TSPY17P, TBR1, MSX1,
AC009947.5, CTD-2179L22.1, CDK19, AC011225.1, RP11-5P18.11, LIMS4, CTD-2351A8.1, HMOX2, ERVW-2, ALG14, CICP9, ARIH1, CTD-2335L22.6, RP11-156J23.1, FKBP9P1, RP11-566K19.12, BAG4, RP11-419N10.6, ADAMTS18, SYAP1, RPL7L1, DUX4L29, FAM110D, RP11-560O20.1, H4C5,
SLC16A10, H4C15, HS3ST2, TLCD2, OR2T2, RP11-354K4.1, NOVA1, ATP7A, MTND4P1, H2BP2, TMEM266, AC016696.1, OR2E1P, NOX5, OR9Q2, RP11-67H24.1, GOLGA2P9, BCL10, OR4F16, OR4F29, GTF3C5, AL354828.1, SLC15A1, CCNDBP1, AC090283.3,
RP11-72M10.7, PSPN, MTCYBP24, PALM, TMPRSS11B, POM121L9P, CICP1, MTHFD2P1, C5AR2, TVP23C, BPNT1, TSPY6P, ZNF382, SCLY, FOXB1, GRIA4, PRYP6, RPLP0P2, ADCY9, OR5D2P, KB-1980E6.2, RP11-473P24.2, MIR9-1HG, PDLIM2, PHLDB1
